Shc1
Mus musculus, miEAA, NPInter mature

microRNAs (13):
mmu-miR-1191a, mmu-miR-1902, mmu-miR-200b-3p, mmu-miR-200c-3p, mmu-miR-219a-5p, mmu-miR-329-3p, mmu-miR-3470b, mmu-miR-362-3p, mmu-miR-429-3p, mmu-miR-450a-2-3p, mmu-miR-709, mmu-miR-764-3p, mmu-miR-9-3p
